Organism: Homo sapiens
Source: ScType database
Tissue: Hippocampus

Expressed markers (29):
- ANLN (anillin, actin binding protein)
- CARHSP1 (calcium regulated heat stable protein 1)
- CCP110 (centriolar coiled-coil protein 110)
- CLDN11 (claudin 11)
- CNP (2',3'-cyclic nucleotide 3' phosphodiesterase)
- CPM (carboxypeptidase M)
- CRYAB (crystallin alpha B)
- CYP2J12
- EFHD1 (EF-hand domain family member D1)
- FA2H (fatty acid 2-hydroxylase)
- GALNT6 (polypeptide N-acetylgalactosaminyltransferase 6)
- HHIP (hedgehog interacting protein)
- IL33 (interleukin 33)
- MAG (myelin associated glycoprotein)
- MAL (mal, T cell differentiation protein (MAL blood group))
- MOBP (myelin associated oligodendrocyte basic protein)
- MOG (myelin oligodendrocyte glycoprotein)
- OPALIN (oligodendrocytic myelin paranodal and inner loop protein)
- PHLDB1 (pleckstrin homology like domain family B member 1)
- PLEKHH1 (pleckstrin homology, MyTH4 and FERM domain containing H1)
- PPP1R14A (protein phosphatase 1 regulatory inhibitor subunit 14A)
- PTGDS (prostaglandin D2 synthase)
- QDPR (quinoid dihydropteridine reductase)
- TMEM278 (transmembrane protein 278)
- TMEM63A (transmembrane protein 63A)
- TNFAIP6 (TNF alpha induced protein 6)
- TNNI1 (troponin I1, slow skeletal type)
- TTYH2 (tweety family member 2)
- UGT8A

Cell type: Oligodendrocytes, Hippocampus
